Organism: Rattus norvegicus
Source: miEAA, GO Annotations indirect mature

microRNAs (1):
rno-miR-195-5p

microRNA set: neuron remodeling (GO:0016322)
